# SALICYLAMIDE

Organism: Homo sapiens
Source: Probes & Drugs

Targets (7):
- ALDH1A1 (aldehyde dehydrogenase 1 family member A1): biochemical pActivity 4.6
- HPGD (15-hydroxyprostaglandin dehydrogenase): biochemical pActivity 4.65
- HSD17B10 (hydroxysteroid 17-beta dehydrogenase 10): biochemical pActivity 4.55
- KDM4E (lysine demethylase 4E): biochemical pActivity 4.6
- MAPT (microtubule associated protein tau): biochemical pActivity 5.05
- RORC (RAR related orphan receptor C): biochemical pActivity 5.6
- TSHR (thyroid stimulating hormone receptor): biochemical pActivity 4.4
